Organism: Rattus norvegicus
Source: miRDB v6.0
Method: targets predicted by MirTarget, scored from 50 to 100; a score above 80 is most likely real

Predicted targets, score 80 to 90 (142):
Ppp1r14c Plaat1 Sall1 Appbp2 Mbd2 Jrkl Lztfl1 Lpxn Cetn1 Phf3 Prps2 Alg13 Enthd1 Fam120a Extl3 Septin2 Klrd1 Wasl Nfs1 Xylb Tmem39a Cox18 Dhx58 Ptpdc1 Dipk2a
Dek Ptpn2 Psmd14 Slc25a14 Hnrnpk Arl6ip6 Snx27 Parpbp Lgalsl Aak1 Kntc1 Pkd2l2 Cxadr Slc18a2 Csn2 G0s2 Anks1a Crbn Myo1d Fam81a Fyttd1 Tab2 Gpr37 Slc12a2 Crebzf
Gtpbp10 Dcun1d4 Trip12 Pak5 Acad11 Dgkg Cxxc4 Megf9 Cdc40 Edem1 Ndp Nxt2 Pdzd8 Mapk1 Lap3 Stambpl1 Plekhb2 Tmem47 Kdm4a Ptk2 Gpr22 B2m Nfyb Zfp830 Fbxo9
Ddx55 Fdx1 Tmcc3 Kcnd2 Lpar4 Elk1 Marchf6 Jag1 Ugdh Magec2 Slc22a17 Ube2v2 Tmem54 Tbk1 Kbtbd2 Wdr26 Axin2 Sms Mtrr Pln Tmprss11g Tfcp2l1 Shroom2 Vps35 Ltb
Stag2 Fez1 Dazap2 Golim4 Gpbp1 Hcfc1 Stx12 Foxb1 Nvl Usp53 Nudt12 Zfp523 Mbd6 Crebrf Mbip Slc41a2 Grik1 Emp1 Dipk1a Paip1 Pls1 Cnksr3 Dbt Klri1 Slitrk6
Prex2 Ces1d Cttnbp2 Arfgef1 Lats1 Mios Ermp1 Trmt13 Rab11a Trpc1 Creld2 Pierce2 Luc7l2 Psat1 Ddias Sephs1 Cdc50a

Predicted targets, score 90 to 100 (127):
Aard, Adcy7, Adcyap1, Ahr, Aida, Amtn, Ank3, Atp1b1, Atp1b3, B3gnt2, Bcl11b, Brd1, C10h5orf15, C5h1orf174, Camta1, Cast, Cdc14a, Cdc73, Cfl2, Clock, Cltrn, Cntn4, Cpsf6, Crisp1, Cxxc1,
Dazl, Dgkb, Dip2c, Dtwd2, Eeig2, Elavl2, Epc2, Erp44, Fa2h, Fam53a, Fbxo43, Fem1c, Fubp1, Gadd45a, Gfra1, Ghr, Gltp, Hars2, Hectd2, Homer1, Hp1bp3, Htr2c, Ier5, Itgb1, Kbtbd7,
Kiaa0040, Lrp12, Man1a1, Map4k3, Mcfd2, Mex3c, Mllt10, Mmp12, Mon2, Mtor, Mxi1, Myt1, Naa50, Nckap1, Nfat5, Nmd3, Nova1, Nup160, Oxnad1, Parg, Pcdha4, Pdik1l, Phtf2, Pi4k2b, Pla2g12a,
Plag1, Plcl1, Pms2, Polr3g, Ppp1r15b, Ppp4r2, Prr16, Prtg, Ptp4a1, Ripply3, Rmdn3, Rnf138, Rnf152, Rp2, Rsbn1, Ruvbl1, Sec22a, Serinc1, Sh3bgrl, Sim1, Slc15a1, Slc25a21, Slc25a42, Slc30a4, Slc7a11,
Socs4, Sostdc1, Spry4, Srpx, Srr, Srsf11, Stam, Tbl1xr1, Tex10, Tm6sf1, Tmem33, Tmem38b, Tmem43, Tpk1, Tra2a, Trhde, Tsg101, Tssk2, Ttc33, Ubap1, Ube2b, Ubqln2, Usp33, Xpo7, Zbtb11,
Zfp518a, Zfp746

Transcript models since retired from RefSeq, score 80 or more (2):
NM_001106909 NM_001109161

microRNA: rno-miR-294
